microRNA set: ZNF283
Species: Homo sapiens
Database: miEAA, NPInter mature

microRNAs (10):
hsa-miR-106a-3p hsa-miR-4262 hsa-miR-526b-3p hsa-miR-129-5p hsa-miR-93-3p hsa-miR-543 hsa-miR-519d-3p hsa-miR-181b-3p hsa-miR-106b-3p hsa-miR-20b-3p
